PMC7248108-42003 2020 984 MOESM4 ESM.xlsx-Down-regulated FDR 0 05-Gene Names
Homo sapiens, Enrichr library Rummagene signatures

Study: PMC7248108
Set type: gene sets mined from supplementary tables of open-access papers
Resource: https://rummagene.com/

Labelled down (60):
AGPAT5, ANXA3, APOBEC3B, APOBEC3D, APOBEC3F, APOBEC3G, APOBEC3H, APOL1, APOL2, ARF3, ASF1B, BTF3, CALD1, CALR, CDC42BPG, COL1A1, DNAJC3, DPYSL3, EEF1D, EIF4ENIF1, ELOF1, GIPC1, GJA1, GPD1L, GRN,
GTSE1, GUF1, GULP1, HMGN1, HNRNPA2B1, IREB2, KRI1, LIMD2, LMCD1, LYAR, MRPL30, MRPL48, MRPL52, MRPS7, NRBF2, NUDC, OLFML3, PRKCA, PSMD9, PSPH, RAB5C, RPL19, RPS20, RPS6, SERPINB9,
SF1, SF3B4, SNRPA, SURF2, TAGLN, TPD52, TPM1, TRIR, VIL1, VSIG1
